Organism: Mus musculus
Source: Gene Ontology annotations
Aspect: biological process
Evidence codes: IEA electronic annotation; ISO sequence orthology

Genes annotated directly (1):
- Arfip1 (ARF interacting protein 1): involved in, IEA; ISO

GO term: negative regulation of retrograde transport, endosome to Golgi
Any process that stops, prevents or reduces the frequency, rate or extent of retrograde transport, endosome to Golgi.
Identifier: GO:1905280
Synonyms: down regulation of retrograde (endosome to Golgi) transport; down regulation of retrograde transport, endosome to Golgi; down-regulation of retrograde (endosome to Golgi) transport; down-regulation of retrograde transport, endosome to Golgi; downregulation of retrograde (endosome to Golgi) transport; downregulation of retrograde transport, endosome to Golgi
Parent terms: is a negative regulation of intracellular transport; is a regulation of retrograde transport, endosome to Golgi
Regulates: negatively regulates retrograde transport, endosome to Golgi
